Organism: Gallus gallus
Source: Gene Ontology annotations
Aspect: biological process
Evidence codes: IEA electronic annotation

Genes annotated directly (2):
- SLC36A4 (solute carrier family 36 member 4): involved in, IEA
- SLC1A4 (solute carrier family 1 member 4): involved in, IEA

Further genes annotated to more specific terms (2):
- SLC38A2 (solute carrier family 38 member 2)
- SLC6A20 (solute carrier family 6 member 20)

GO term: proline transmembrane transport
The directed movement of proline, pyrrolidine-2-carboxylic acid, across a membrane by means of some agent such as a transporter or pore.
Identifier: GO:0035524
Synonyms: proline membrane transport
Parent terms: is a amino acid transmembrane transport; is a nitrogen compound transport; is a carboxylic acid transmembrane transport
Child terms with annotated genes: L-proline transmembrane transport (2); proline import across plasma membrane (2)
